Organism: Homo sapiens
Source: Harmonizome dataset HMDB Metabolites of Enzymes
Set type: metabolite
Association: protein-metabolite associations by manual literature curation
Measurement: association by literature curation

Genes (108):
- DGKQ (diacylglycerol kinase theta)
- UNC13B (unc-13 homolog B)
- PLCH1 (phospholipase C eta 1)
- PLPP3 (phospholipid phosphatase 3)
- ROCK2 (Rho associated coiled-coil containing protein kinase 2)
- CDIPT (CDP-diacylglycerol--inositol 3-phosphatidyltransferase)
- PLEKHM1 (pleckstrin homology and RUN domain containing M1)
- PLCD1 (phospholipase C delta 1)
- VAV2 (vav guanine nucleotide exchange factor 2)
- ARHGAP45 (Rho GTPase activating protein 45)
- LIPE (lipase E, hormone sensitive type)
- AKAP13 (A-kinase anchoring protein 13)
- TRPC7 (transient receptor potential cation channel subfamily C member 7)
- PNLIPRP1 (pancreatic lipase related protein 1)
- DGKH (diacylglycerol kinase eta)
- PRKD3 (protein kinase D3)
- CDC42BPG (CDC42 binding protein kinase gamma)
- KSR2 (kinase suppressor of ras 2)
- PRKCZ (protein kinase C zeta)
- PCYT1A (phosphate cytidylyltransferase 1A, choline)
- ARAF (A-Raf proto-oncogene, serine/threonine kinase)
- SGMS1 (sphingomyelin synthase 1)
- AWAT2 (acyl-CoA wax alcohol acyltransferase 2)
- PNLIP (pancreatic lipase)
- SGMS2 (sphingomyelin synthase 2)
- PLCG2 (phospholipase C gamma 2)
- CIT (citron rho-interacting serine/threonine kinase)
- LPL (lipoprotein lipase)
- PNPLA2 (patatin like domain 2, triacylglycerol lipase)
- PNPLA4 (patatin like domain 4, phospholipase and triacylglycerol lipase)
- PLEKHM3 (pleckstrin homology domain containing M3)
- DGAT1 (diacylglycerol O-acyltransferase 1)
- TNS2 (tensin 2)
- PNLIPRP2 (pancreatic lipase related protein 2 (gene/pseudogene))
- PLCE1 (phospholipase C epsilon 1)
- ROCK1 (Rho associated coiled-coil containing protein kinase 1)
- BRAF (B-Raf proto-oncogene, serine/threonine kinase)
- PNLIPRP3 (pancreatic lipase related protein 3)
- LIPG (lipase G, endothelial type)
- UNC13C (unc-13 homolog C)
- PLPP2 (phospholipid phosphatase 2)
- PITPNM1 (phosphatidylinositol transfer protein membrane associated 1)
- RASGRP2 (RAS guanyl releasing protein 2)
- RASSF1 (Ras association domain family member 1)
- RAPGEF2 (Rap guanine nucleotide exchange factor 2)
- ARHGAP29 (Rho GTPase activating protein 29)
- DGKG (diacylglycerol kinase gamma)
- PLCH2 (phospholipase C eta 2)
- VAV3 (vav guanine nucleotide exchange factor 3)
- PLCB2 (phospholipase C beta 2)
- PRKCH (protein kinase C eta)
- PRKCQ (protein kinase C theta)
- DGKE (diacylglycerol kinase epsilon)
- PLCB3 (phospholipase C beta 3)
- PNPLA3 (patatin like domain 3, 1-acylglycerol-3-phosphate O-acyltransferase)
- CDS2 (CDP-diacylglycerol synthase 2)
- CDS1 (CDP-diacylglycerol synthase 1)
- CDC42BPB (CDC42 binding protein kinase beta)
- DAGLA (diacylglycerol lipase alpha)
- ARHGEF28 (Rho guanine nucleotide exchange factor 28)
- STAC3 (SH3 and cysteine rich domain 3)
- GAL3ST1 (galactose-3-O-sulfotransferase 1)
- PRKD2 (protein kinase D2)
- TRPC3 (transient receptor potential cation channel subfamily C member 3)
- PLPP1 (phospholipid phosphatase 1)
- LIPC (lipase C, hepatic type)
- DGKD (diacylglycerol kinase delta)
- ARHGEF2 (Rho/Rac guanine nucleotide exchange factor 2)
- CEL (carboxyl ester lipase)
- UNC13A (unc-13 homolog A)
- PRKCG (protein kinase C gamma)
- AWAT1 (acyl-CoA wax alcohol acyltransferase 1)
- KSR1 (kinase suppressor of ras 1)
- PRKCA (protein kinase C alpha)
- TRPC6 (transient receptor potential cation channel subfamily C member 6)
- RASGRP4 (RAS guanyl releasing protein 4)
- RAF1 (Raf-1 proto-oncogene, serine/threonine kinase)
- DGKA (diacylglycerol kinase alpha)
- PLCD4 (phospholipase C delta 4)
- SLC27A1 (solute carrier family 27 member 1)
- RASGRP1 (RAS guanyl releasing protein 1)
- MYO9B (myosin IXB)
- MOGAT1 (monoacylglycerol O-acyltransferase 1)
- PLCD3 (phospholipase C delta 3)
- DGAT2 (diacylglycerol O-acyltransferase 2)
- DEF8 (differentially expressed in FDCP 8 homolog)
- PRKCD (protein kinase C delta)
- PLCZ1 (phospholipase C zeta 1)
- DGAT2L6 (diacylglycerol O-acyltransferase 2 like 6)
- CHPT1 (choline phosphotransferase 1)
- PLCB1 (phospholipase C beta 1)
- LIPF (lipase F, gastric type)
- AGK (acylglycerol kinase)
- PLCG1 (phospholipase C gamma 1)
- MOGAT2 (monoacylglycerol O-acyltransferase 2)
- DAGLB (diacylglycerol lipase beta)
- PRKCB (protein kinase C beta)
- CDC42BPA (CDC42 binding protein kinase alpha)
- PLCB4 (phospholipase C beta 4)
- PRKCE (protein kinase C epsilon)
- DGKI (diacylglycerol kinase iota)
- MOGAT3 (monoacylglycerol O-acyltransferase 3)
- PRKCI (protein kinase C iota)
- GMIP (GEM interacting protein)
- DGKB (diacylglycerol kinase beta)
- PGS1 (phosphatidylglycerophosphate synthase 1)
- PRKD1 (protein kinase D1)
- DGKK (diacylglycerol kinase kappa)

Set: DG(14:1n5/0:0/20:2n6)
Link: http://www.hmdb.ca/metabolites/HMDB56144
